CORUM
Organism: Homo sapiens
Source: Enrichr
Each entry lists subunits of a protein complex or assembly.

## Multisubunit ACTR coactivator complex (human)
Genes: NCOA3, CREBBP, KAT2B, EP300

## MutL-alpha complex (human)
Genes: MLH1, PMS2

## MutL-beta complex (human)
Genes: MLH1, PMS1

## MutS-alpha-PK-zeta complex (human)
Genes: PRKCZ, MSH6, MSH2

## N-NOS-CHIP-HSP70-1 complex (human)
Genes: NOS1, STUB1, HSPA1B

## NAT complex (human)
Genes: MED23, CDK8, MED14, MED21, MED10, CCNC, MED6

## NCBP-NIP1 complex (human)
Genes: NECAB3, NCBP1

## NCOA6-DNA-PK-Ku-PARP1 complex (human)
Genes: LOC731751, XRCC5, NCOA6, XRCC6, PARP1

## NCOR complex (human)
Genes: HDAC3, TBL1XR1, NCOR1, CORO2A, GPS2, TBL1X

## NCOR-HDAC3 complex (human)
Genes: HDAC3, NCOR1, TBL1XR1, GPS2, TBL1X

## NCOR-SIN3-HDAC-HESX1 complex (human)
Genes: NCOR2, HDAC1, HDAC2, SIN3B, SIN3A, HESX1

## NCOR-SIN3-HDAC1 complex (human)
Genes: NCOR2, HDAC1, SIN3A

## NCOR-SIN3-RPD3 complex (human)
Genes: NCOR2, HDAC2, SIN3B, SIN3A

## NCOR2 complex (human)
Genes: HDAC3, NCOR1, NCOR2, HDAC1, HDAC2, SIN3A, SAP30

## NDC80 kinetochore complex (human)
Genes: SPC24, NUF2, SPC25, NDC80

## NDPKA-AMPKalpha1 complex (human)
Genes: PRKAA1, NME1

## NELF complex (Negative elongation factor complex) (human)
Genes: NELFB, NELFE, NELFCD, NELFA

## NEMO-HIF2(alpha)-ARNT complex (human)
Genes: EPAS1, ARNT, IKBKG

## NFAT-JUN-FOS DNA-protein complex (human)
Genes: JUN, FOS, NFATC2

## NGF-TrkA complex (human)
Genes: NTRK1, NGF

## NGF-p75 complex (human)
Genes: NGFR, NGF

## NK-3-Groucho complex (human)
Genes: TLE4, TLE3, TLE2, TLE1, NKX3-1, TLE6, NKX3-2

## NOS3-CAV1-NOSTRIN complex (human)
Genes: NOS3, CAV1, NOSTRIN

## NR3C2-UBC9-SRC-1 complex (human)
Genes: UBE2I, NCOA1, NR3C2

## NRD complex (Nucleosome remodeling and deacetylation complex) (human)
Genes: MTA1, KDM1A, HDAC1, HDAC2, RBBP4, CHD4, CHD3

## NRG1-IKZF4 complex (human)
Genes: NRG1, IKZF4

## NRP1-VEGF(165/121) complex (human)
Genes: NRP1, VEGFA

## NRP1-VEGFC complex, heparin dependent (human)
Genes: NRP1, VEGFC

## NRP1-VEGFD complex, heparin dependent (human)
Genes: NRP1, VEGFD

## NRP2-VEGFC complex (human)
Genes: NRP2, VEGFC

## NRP2-VEGFD complex, heparin dependent (human)
Genes: VEGFD, NRP2

## NRP2-VEGFR3 complex (human)
Genes: NRP2, FLT4

## NUMB-TP53-MDM2 complex (human)
Genes: TP53, MDM2, NUMB

## Neddylin ligase (FBXO11, SKP1, CUL1, RBX1) (human)
Genes: CUL1, FBXO11, RBX1, SKP1

## Neurotrophin-3-p75 complex (human)
Genes: NGFR, NTF3

## Notch1-p56lck-PI3K complex (human)
Genes: LCK, NOTCH1, PIK3R1

## Notch2(N-TM)-Notch2(N-EC)-Delta complex (human)
Genes: NOTCH2, DLL1, DLL3, DLL4

## NuA4/Tip60-HAT complex B (human)
Genes: RUVBL1, TRRAP, KAT5, ACTL6A, RUVBL2, EPC1, DMAP1, MORF4

## NuMA-LGN-G-alpha-i-1 complex (human)
Genes: GPSM2, NUMA1, GNAI1

## NuRD.1 complex (human)
Genes: MTA1, HDAC1, HDAC2, RBBP4, MBD3, RBBP7, CHD4, MTA3

